rhamnogalacturonan I side chain metabolic process
Arabidopsis thaliana, Gene Ontology annotations

The chemical reactions and pathways involving the side chains of the pectin, rhamnogalacturonan I.

Identifier: GO:0010400
Synonyms: rhamnogalacturonan I side chain metabolism
Parent terms: is a rhamnogalacturonan I metabolic process
Child terms with annotated genes: pectic galactan metabolic process (1)
Aspect: biological process
Evidence codes: IMP mutant phenotype

Genes annotated directly (1):
- IRX3 (Cellulose synthase family protein): acts upstream of or within, IMP PMID:17041031

Further genes annotated to more specific terms (1):
EPC1
